phosphatidylinositol-5-phosphate phosphatase activity
Mus musculus, Gene Ontology annotations

Catalysis of the reaction: a 1,2-diacyl-sn-glycero-3-phospho-(1D-myo-inositol-5-phosphate) + H2O = a 1,2-diacyl-sn-glycero-3-phospho-(1D-myo-inositol) + phosphate.

Identifier: GO:0102091
Synonyms: phosphatidylinositol-5-phosphate 5-phosphatase activity
Parent terms: is a phosphatidylinositol phosphate 5-phosphatase activity; is a phosphatidylinositol monophosphate phosphatase activity
Aspect: molecular function
Evidence codes: IBA biological aspect of ancestor; IDA direct assay; IEA electronic annotation; ISO sequence orthology

Genes annotated directly (2):
- Ptpmt1 (protein tyrosine phosphatase, mitochondrial 1): enables, IDA PMID:15247229; IBA; IEA
- Synj1 (synaptojanin 1): enables, IEA; ISO
